Multicentric osteolysis nephropathy
Homo sapiens, Enrichr library Rare Diseases AutoRIF Gene Lists

Set type: genes associated with a disease
Resource: https://amp.pharm.mssm.edu/geneshot/

Genes (15):
FLNB, NOTCH2, JAG1, C3, FLNC, NOTCH1, PKD2, MMP2, MAF, NOTCH3, FLNA, TRIO, MAFB, DLL3, ZAN
